SM1L.ppp
Caenorhabditis elegans, Alliance of Genome Resources curated wild-type expression

post-embryonic cell of pedigree SM1L.ppp

Identifier: WBbt:0007297
Parent terms: is a post-embryonic cell

Genes expressed here (1):
- dig-1 (Mesocentin): (Nematoda Life Stage, in situ reporter) PMID:16887823
